# 17760805-SuppTableS3b

Organism: Homo sapiens
Source: Enrichr library GeneSigDB
Set type: gene signatures transcribed from tables of published papers
Resource: https://pubmed.ncbi.nlm.nih.gov/22110038/

Genes (90):
PENK, SLC7A8, TPD52L1, CTAG2, STEAP4, RP11-451M19.3, TNFRSF25, AL450449.1, GATA4, MEFV, LY6G6E, SOCS3, AC006991.1, PAGE4, TNNT2, APC2, LCAT, ZNF235, OR2H2, CCDC170, VWA5A, BMP7, FLT3LG, APLP2, RGS10,
MOBP, DRC3, IL27RA, TGFB1, ZIC4, CXCR5, THBS1, GNAT1, CCR6, TLE2, FOXH1, ACACB, KCNH6, STAM2, GIPR, RNU1-1, PADI4, FABP3, ICMT, HTR7, IL6R, POU5F1, SNORA70, FCGR3B, SARDH,
PITPNM1, EEF1DP5, MAST2, S100A7, MYCN, HNF4A, TRIM3, GLP1R, GPD1, KCNJ5, NTF3, CLU, PDLIM5, KAT6A, C3AR1, RAB40A, CAPZB, PAPSS2, KYNU, GJA5, AC098935.2, GC, ZC2HC1A, SRPK2, CASP5,
TXK, CD68, IMPG2, ABCB11, TNFRSF10C, AZGP1P1, HPR, FBXO21, LAMA4, DGCR5, ELSPBP1, LAMP1, IGLV4-60, IGLJ3, ZNF614

Study: PMID:17760805
